microRNA set: Cacul1
Species: Mus musculus
Database: miEAA, miRTarBase mature

microRNAs (1):
mmu-miR-425-5p
